Gene list: peritoneal inflammation
Species: Mus musculus (genes given as human orthologs)
Database: Harmonizome dataset MPO Gene-Phenotype Associations
Description: local accumulation of fluid, plasma proteins, and leukocytes in the membrane that lines the abdominal cavity and covers most of the viscera (Mammalian Phenotype Ontology, MP_0003303)
Link: http://www.informatics.jax.org/searches/Phat.cgi?id=MP:0003303
Set type: phenotype
Association: gene-phenotype associations from phenotyping studies of knockout mice
Measurement: association by various assays depending on phenotype

Genes (10):
- CD44 (CD44 molecule (IN blood group))
- CEBPE (CCAAT enhancer binding protein epsilon)
- CFTR (CF transmembrane conductance regulator)
- GNAI2 (G protein subunit alpha i2)
- GUCY1B1 (guanylate cyclase 1 soluble subunit beta 1)
- LGALS3 (galectin 3)
- LYN (LYN proto-oncogene, Src family tyrosine kinase)
- NFKB1 (nuclear factor kappa B subunit 1)
- PTGS2 (prostaglandin-endoperoxide synthase 2)
- ST6GAL1 (ST6 beta-galactoside alpha-2,6-sialyltransferase 1)
